Transcription factor: NR1H3 (nuclear receptor subfamily 1 group H member 3)
Species: Homo sapiens
Database: ChEA3 tissue library, cervix
Content: genes co-expressed with the factor in samples of this tissue

Co-expressed genes (300):
CA11, CD70, NPTX1, NPRL2, HOXC4, CDK18, NXPH4, PRRT1, SYPL2, TMEM205, IGSF8, ASIC3, ECEL1, YJEFN3, ATP2A1, SIGMAR1, SLC3A2, NPY4R2, FAM229A, TLE6, ZNF76, HYAL1, MAGEA12, PARP3, ZMYM3,
EPOR, CTSZ, MRPL55, HHIPL2, DNMT3B, TLE2, HOXD9, INPP5J, PPIB, YIF1B, RSAD1, PAQR6, C1QL4, PCYOX1L, TMEM187, DRC4, BSG, NPY4R, SELENBP1, LPCAT3, LGALS3BP, DHRS11, GPR108, SFTPC, DNASE2,
FKBP10, PPOX, ENTPD2, ABHD6, GCGR, COASY, FGFR4, PSEN2, CLK2, ACO2, TMEM147, TRIM3, RTN2, ZNF692, MOGS, TSEN54, ATP6AP1, TMEM37, BPIFB4, DPAGT1, ATXN7L2, CUTA, AC023491.2, SLC35B2, SLC4A9,
VKORC1, RGL3, CRELD1, HOXB5, SLC7A5, RP5-875O13.7, UNC5CL, METAP1D, TMEM94, SMIM45, ALG3, MT-ND3, CLDND2, MIR1199, AKAP17A, HOXC11, IP6K2, CBS, PLOD3, NDUFS2, CCER2, FAM131C, REEP6, MMP15, PODXL2,
APLP1, SLC25A28, NLGN2, HTRA2, GAS2L2, L1CAM, GAMT, SLC43A3, TAFAZZIN, PGP, PDXP, COQ8A, VAMP1, WNT6, UNC5A, QRICH1, TRAP1, DLG4, FAM167B, PRMT7, FLOT1, GPR37, CD19, ABCA4, IL11RA,
MPV17L2, ADAMTSL5, HOXC6, FAM234A, BPIFA2, SLC39A7, NAT9, DISP1, ANKRD13B, G6PC3, DGKD, MDC1, TROAP, ARFIP2, FBXO41, CRYBB3, RPUSD3, P2RX5, ACP2, IQSEC2, ANKRD23, CPT1B, REPIN1, DMAP1, AUP1,
WBP1, RASSF1, GBA1LP, PIGS, SIRT3, LAMA1, ICAM5, ATAT1, SCARB1, ROGDI, SLC25A35, RCN3, AMIGO1, CCDC137, ENO3, CSAG4, PSRC1, INO80E, FAM220CP, MT-CO2, OTOF, C1QTNF6, CBX2, NDUFAF8, AAAS,
GRINA, UCN, DHRS13, SNX19P3, TMEM120A, ACTL8, MTCO3P22, NAGLU, ACSF2, CLDN15, UNK, P4HB, PGAP2, ZGLP1, CDCA3, ADAM15, PRPF40B, OAF, STX10, OXLD1, RPRM, SKIC2, JAGN1, ROR2, ACADVL,
ISM1, TRABD2A, ENTREP3, SGCA, ABCA2, FAM193B, HCN3, NIPSNAP1, HOXD4, DLX3, SCN4A, APEH, TNFSF9, POMGNT1, CHCHD10, HPDL, RP11-430K21.2, ECH1, HSBP1L1, NPR1, CRTAP, CLPTM1L, SH3GL2, POR, PAGE1,
PPT2, SYT7, PFKM, KLC4, KIF2C, HPD, RNASEK, PEX5, MATCAP1, MAPK11, RETSAT, MT-ATP6, ESPNP, STOX2, HOXD11, USP21, SUGP1, PIEZO1, ULK3, DLX4, GALT, CCNO, TUFM, TSSK3, SLC25A1,
DNAJA3, DPH1, SHMT2, PCOLCE2, MAMLD1, MRPS21, TBC1D3, MTMR9LP, LRFN1, LTBR, DNAAF3, LYG1, FOXN4, CNNM3, PPT2-EGFL8, EVI5L, MGAT5B, BUD23, IDH3G, CLTCL1, MSTO2P, TUT1, DCST2, AC013268.3, SDF2L1,
MEF2B, MT-ND4L, SLC29A2, SPDYC, POC1A, LMAN2, AGER, MT-ND4, MRPS5, SAXO4, SOX12, S1PR5, MT-CYB, P3H2, ANO8, LPCAT4, AC090945.1, UROD, RAB17, PTPMT1, S100A1, STARD8, LPCAT1, NAA80, RP4-740C4.5
